Gene set: Protein Homodimerization Activity (GO:0042803)
Species: Homo sapiens
Database: Enrichr library GO Molecular Function 2026
Set type: genes annotated to a Gene Ontology molecular function
Resource: http://www.geneontology.org/

Genes (666):
AADAT, ABCB10, ABCB7, ABCB9, ABCD1, ABCD2, ABCD3, ABCG1, ABCG2, ABCG4, ACHE, ACOD1, ACOT7, ACOX1, ACOX2, ACP3, ACSL6, ACTN1, ACTN4, ACVR1, ADA2, ADAM10, ADCY8, ADD1, ADD2,
ADIPOQ, ADRA2A, ADRA2C, ADRB2, ADRB3, AGR2, AGXT, AHR, AIMP1, AKT1, ALDH1A3, ALDH3A2, ALS2, AMBP, AMHR2, ANG, ANO1, AOC1, AOX1, APOA1, APOA2, APOA4, APOE, APP, APPL1,
APPL2, ARNT, ASMT, ATF3, ATG7, ATIC, ATP2A1, AXIN1, B2M, BAK1, BANF1, BARD1, BAX, BCL11A, BHLHE40, BIRC5, BLM, BLOC1S6, BLTP3B, BMPR1A, BNIP3, BNIP3L, BOK, BST2, C16orf89,
CACYBP, CADM1, CALCOCO2, CAMK2A, CAMK2B, CAMK2D, CAMK2G, CANT1, CARD8, CARD9, CARNMT1, CARS1, CASR, CAT, CAV2, CBS, CBY1, CCDC66, CCDC88A, CCL5, CD247, CD300H, CD4, CDA, CDADC1,
CDSN, CEACAM1, CEACAM5, CEBPA, CEBPB, CENPF, CEP131, CEP135, CEP43, CEP57, CGAS, CHEK2, CHKA, CHMP1A, CHMP4A, CHMP4B, CHMP4C, CHRNA7, CHUK, CIB2, CIP2A, CISD1, CISD2, CITED1, CLCN1,
CLEC2A, CLN6, CLTRN, CNOT9, COL2A1, COL9A1, COL9A2, COL9A3, COMMD1, COQ9, CORO1A, CPOX, CPQ, CR2, CREB3, CREB3L3, CRPPA, CRYAB, CRYL1, CRYM, CSF1, CST7, CUBN, CYP2R1, DAB2IP,
DAPK3, DARS2, DAXX, DCK, DCLRE1B, DDIT3, DEFA3, DEFA4, DEFA5, DEFA6, DGCR8, DGKD, DNAAF19, DNM1, DNM1L, DNTTIP1, DPP4, DPY30, DPYD, DROSHA, DSCAML1, DSG2, DST, DUSP29, ECE1,
ECT2, EEA1, EFEMP2, EIF2AK1, ELAVL1, ENDOG, ENG, ENO1, ENPP1, EPHX2, EPM2A, EPRS1, ERBB4, ERCC5, ERN1, EXD1, EXD2, EXT1, EXT2, F11R, FAP, FBLN5, FBXO4, FCER1G, FECH,
FGFR1, FGFR2, FICD, FLNA, FLRT3, FLT4, FMR1, FOXP2, FOXP3, FUT9, FXR1, FXR2, FZD4, FZD9, G6PD, GADD45A, GALE, GALM, GBP1, GBP2, GBP3, GBP4, GBP5, GCA, GCH1,
GDF15, GDNF, GEN1, GGCT, GHR, GIMAP7, GLA, GLB1, GLCE, GLDC, GLIPR2, GLUD1, GNPTG, GOLGA5, GPRASP3, GREM1, GRHL1, GRHPR, GRM6, GSS, GSTA4, GSTM1, GSTM2, GSTM3, GSTM4,
GSTZ1, GTF2A2, GUCY2D, GYG1, GZMA, HARS1, HES1, HHEX, HIF1AN, HIP1, HIP1R, HLA-G, HM13, HMGCS1, HMOX1, HNF1A, HNF1B, HNF4A, HOGA1, HOOK1, HPD, HPGDS, HPS4, HSD11B1, HSD17B1,
HSD17B4, HSP90AA1, HSP90AB1, HSPB1, HSPB6, HSPB8, HTN3, HVCN1, IDE, IDH1, IKBKB, IKBKG, IKZF3, IL17D, IL17F, IL6R, IMPA1, IMPA2, INHBB, INPP5F, IRAK1, IRAK2, IRAK3, IRF3, ISCU,
IZUMO1, IZUMO3, JAML, JCHAIN, KARS1, KCNH2, KCNN2, KCNN4, KHK, KIF20B, KIT, KLHL7, KLRF2, KMT2A, KNSTRN, KYAT1, KYNU, LCT, LDB1, LHPP, LILRB1, LILRB2, LPL, LRP6, LRRFIP1,
LRRK2, LYRM4, MAD2L1, MAP3K11, MAP3K12, MAP3K13, MAP3K21, MAP3K5, MAPK4, MASP1, MECOM, MFF, MFSD1, MGAT2, MGAT4A, MGLL, MID1, MID2, MIGA1, MIGA2, MKLN1, MLX, MLXIPL, MMAA, MMACHC,
MME, MMUT, MORC2, MSH2, MSH3, MSH6, MTCL1, MTHFD1L, MTMR1, MTPAP, MTUS2, MUC13, MVD, MYH9, MYO9B, MYOM1, MYOM3, MZF1, NAA60, NAALADL1, NACC2, NADK2, NAGA, NDP, NECTIN2,
NEUROG1, NFS1, NLGN4X, NLRC4, NOD1, NOG, NPC1L1, NPM1, NPR3, NQO2, NR0B1, NR0B2, NR2F2, NR4A3, NR6A1, NRBP1, NRF1, NTRK1, NTRK2, NUDT16, NUDT16L1, NUDT21, NUDT5, ODC1, OXA1L,
PADI2, PAFAH1B2, PAFAH1B3, PANK1, PANK3, PAPSS1, PARK7, PARP1, PAXX, PDCD10, PDCD6, PDCD6IP, PDE2A, PDGFA, PDGFB, PDGFC, PDGFRA, PDK2, PDLIM4, PDXK, PECAM1, PEX11A, PEX11B, PEX7, PGRMC1,
PHB2, PHETA1, PHETA2, PIP4K2A, PIP4K2B, PITPNM1, PITX2, PKD2, PKM, PLD6, PLEK, PLN, PML, PNPO, PON1, PON2, PON3, POU3F3, PPCS, PRDM9, PRKRA, PRMT2, PRMT8, PRPS1, PRPS1L1,
PRPS2, PRTFDC1, PSAP, PSMD7, PSMF1, PSPH, PTH1R, PTPA, PTPRO, PTPRT, PYCARD, QTRT2, RAB11FIP2, RAB11FIP3, RAB11FIP4, RABEP1, RABL3, RACK1, RAG1, RAP1GAP, RASIP1, RBM11, RBM44, RBPMS, RBPMS2,
RCHY1, RDH5, RELA, RIPK1, RIPK2, RNF40, RNF8, RPE, RRAGA, RTN4, RUNX1, S100A1, S100A10, S100A11, S100A13, S100A16, S100A5, S100A6, S100B, S100P, S100Z, SARS1, SCARB2, SDCBP2, SDIM1,
SDS, SEPHS1, SEPTIN12, SERPINF2, SETMAR, SFPQ, SH3GLB1, SHMT1, SIRT6, SLC11A1, SLC25A14, SLC25A27, SLC26A5, SLC33A1, SLC39A13, SLC4A1, SLC51A, SLC5A5, SLC8B1, SLIT2, SLK, SMAD3, SMAD4, SMCHD1, SMIM1,
SNF8, SNRPC, SNX1, SNX2, SNX6, SNX9, SOD1, SOHLH1, SOHLH2, SOX6, SP1, SP100, SPPL2A, SPPL2B, SPPL2C, SPPL3, SRF, SRGAP2, SRGAP2C, SRM, SRR, SSBP1, ST3GAL2, ST6GAL1, STARD3,
STARD3NL, STAT1, STAT3, STAT5B, STC2, STING1, STK10, STK25, STK26, STK4, STUB1, SUPV3L1, SYNDIG1, SYNE1, TAP1, TARBP2, TARS2, TBC1D22A, TBX1, TCF3, TENM1, TENM2, TENM3, TENM4, TERF1,
TERF2, TERT, TESC, TFAP2B, TFAP4, TFRC, TGFB2, THAP1, THBS1, TIMM10, TIMM9, TKT, TLR9, TM4SF19, TMEM192, TMEM266, TNNC1, TOP2A, TOX3, TP53BP2, TPD52, TPD52L1, TPD52L2, TPI1, TPM1,
TPM2, TPM4, TPPP, TPR, TPST1, TPST2, TREX2, TRIM37, TRIM5, TRIM8, TRIM9, TRNT1, TRPC6, TSC2, TSG101, TTN, TXN, TXNRD2, TYMP, TYR, TYROBP, TYRP1, TYW5, UBA5, UCP2,
UGT1A1, UGT1A10, UGT1A3, UGT1A4, UGT1A6, UGT1A7, UGT1A8, UGT1A9, UPB1, USF1, USF2, UXS1, VAPA, VAPB, VIL1, VPS25, VPS4B, WARS1, WDR54, WHR1, WRN, XCL1, XDH, XPA, XPNPEP1,
XPNPEP3, YARS2, ZBTB1, ZBTB16, ZBTB38, ZBTB4, ZBTB7B, ZDHHC2, ZDHHC3, ZHX2, ZHX3, ZNF174, ZNF318, ZNF365, ZNF396, ZNF397
